Organism: Mus musculus
Source: miEAA, TransmiR Transcription factors precursor

microRNAs (165):
mmu-mir-6961, mmu-mir-497a, mmu-mir-423, mmu-mir-7031, mmu-mir-3473g, mmu-mir-144, mmu-mir-6903, mmu-mir-6919, mmu-mir-6959, mmu-mir-6911, mmu-mir-1843b, mmu-mir-8105, mmu-mir-6371, mmu-mir-207, mmu-mir-6988, mmu-mir-7680, mmu-mir-1945, mmu-mir-6949, mmu-mir-7077, mmu-mir-760, mmu-mir-6965, mmu-mir-33, mmu-mir-3473e, mmu-mir-1927, mmu-mir-1893,
mmu-mir-7012, mmu-mir-7236, mmu-mir-1938, mmu-mir-7007, mmu-mir-28a, mmu-mir-3069, mmu-mir-7037, mmu-mir-6924, mmu-mir-101c, mmu-mir-7225, mmu-mir-103-2, mmu-mir-3620, mmu-mir-6989, mmu-mir-6998, mmu-mir-6376, mmu-mir-6406, mmu-mir-1982, mmu-mir-5135, mmu-mir-6912, mmu-mir-7094-2, mmu-mir-5123, mmu-mir-697, mmu-mir-126a, mmu-mir-7033, mmu-mir-1958,
mmu-mir-7115, mmu-mir-3103, mmu-mir-98, mmu-mir-5103, mmu-mir-7063, mmu-mir-1962, mmu-mir-12200, mmu-mir-7047, mmu-mir-7a-1, mmu-mir-7086, mmu-mir-8116, mmu-mir-7020, mmu-mir-8106, mmu-mir-6907, mmu-mir-5627, mmu-mir-7084, mmu-mir-1839, mmu-mir-8119, mmu-mir-7682, mmu-mir-6402, mmu-mir-6899, mmu-mir-6913, mmu-mir-8115, mmu-let-7f-2, mmu-mir-326,
mmu-mir-1668, mmu-mir-486a, mmu-mir-5046, mmu-mir-5619, mmu-mir-7232, mmu-mir-6928, mmu-mir-8114, mmu-mir-1942, mmu-mir-7078, mmu-mir-7003, mmu-mir-7652, mmu-mir-468, mmu-mir-3062, mmu-mir-195a, mmu-mir-488, mmu-mir-5122, mmu-mir-7001, mmu-mir-802, mmu-mir-149, mmu-mir-2861, mmu-mir-3064, mmu-mir-6236, mmu-mir-328, mmu-mir-12197, mmu-mir-6957,
mmu-mir-7090, mmu-mir-6964, mmu-mir-7676-2, mmu-mir-22, mmu-mir-664, mmu-mir-5618, mmu-mir-7683, mmu-mir-3112, mmu-mir-6962, mmu-mir-7052, mmu-mir-142a, mmu-mir-6916, mmu-mir-6546, mmu-mir-8120, mmu-mir-5114, mmu-mir-8092, mmu-mir-7043, mmu-mir-652, mmu-mir-872, mmu-mir-6541, mmu-mir-3473c, mmu-mir-7676-1, mmu-mir-7088, mmu-mir-7014, mmu-mir-6939,
mmu-mir-451a, mmu-mir-6981, mmu-mir-6369, mmu-mir-12191, mmu-mir-12185, mmu-mir-7036b, mmu-mir-1291, mmu-mir-6980, mmu-mir-705, mmu-mir-7687, mmu-mir-12186, mmu-mir-7026, mmu-mir-6955, mmu-mir-7080, mmu-mir-101a, mmu-mir-21a, mmu-mir-26b, mmu-mir-709, mmu-mir-3960, mmu-mir-7650, mmu-mir-7048, mmu-mir-7015, mmu-mir-491, mmu-mir-6387, mmu-mir-6997,
mmu-mir-486b, mmu-mir-140, mmu-mir-7651, mmu-mir-3535, mmu-mir-5710, mmu-mir-1190, mmu-mir-5615-1, mmu-mir-6999, mmu-mir-1968, mmu-mir-7028, mmu-mir-345, mmu-mir-101b, mmu-mir-223, mmu-mir-7213, mmu-mir-1966

microRNA set: Tal1
